CCDC149 (Homo sapiens): relations recorded in MSigDB transcription factor motif sets

CCDC149 has its expression controlled by ETS2; LEF1; VSX1.